Organism: Rattus norvegicus
Source: MSigDB C2, Enrichment Map gene sets
Note: members projected from human orthologs

Genes (12):
Ghrh, Ghrl, Igf1, Igfals, Igfbp1, Igfbp2, Igfbp3, Igfbp4, Igfbp5, Igfbp6, Rapgef5, Sst

Pathway: BIOCARTA_GHRELIN_PATHWAY
